microRNA set: regulation of DNA-dependent DNA replication
Species: Mus musculus
Database: miEAA, miRPathDB GO Biological process mature

microRNAs (3):
mmu-miR-1a-3p, mmu-miR-206-3p, mmu-miR-222-3p
